Organism: Homo sapiens
Source: Enrichr library DisGeNET
Set type: genes associated with a disease
Resource: https://www.disgenet.org

Genes (407):
YY1, FLT3, PIK3CA, PCNA, GNLY, DICER1, FN1, TNF, JAK2, CD33, PTPRC, KDM1A, MCL1, PWAR4, TCL1B, MERTK, PITX1, UBE2V1, MEIS1, TRB, TRAJ60, MIR30A, IL7, GLIS2, HIF1A,
STAT5B, TOX, RUNX1, PICALM, IL7R, HEY2, BRCA1, ERG, LMO2, SLC12A9, EDIL3, MAP2K7, MIR2909, RMDN2, MLLT1, MIR576, KDM6A, RASA1, TRDC, TRBV20OR9-2, SUZ12, CD44, CD19, NR2E1, HOXA10,
ASCC1, LNCR1, SETBP1, ZMIZ1, ABL2, IL2RG, MSH2, SET, ZEB2, TLX3, CHEK1, SCLY, PTPN2, NF1, MIR181A1, PBX2, CTCFL, MYCN, TRGC1, RMDN1, MTAP, CDKN2A, GATA3, OLIG2, ZNF253,
DLL4, IRAK1, PSMB6, NUP214, NRAS, EZH2, NOTCH1, MAP3K20, EML1, TRDJ1, HOXA13, ABCC5, ASRGL1, MLLT10, TIMM8A, SPI1, ADD3, MMP2, CD247, BRAF, TF, IKZF1, LMO4, MSTO1, ARSA,
ATM, PANX1, STK11, ZNF629, WNT11, HOXA9, PAWR, RHO, PAX5, LCK, CCND3, LTBR, CYLD, IGF1R, CD7, RASGRP4, SLC3A2, TNFRSF10B, FHIT, F2RL3, TRAC, HES1, NALT1, LYL1, MRPL28,
HNRNPH1, CD47, TSN, CD40, PTK7, GATD3, IGF1, CD38, KRT7, LBX1, SLC7A5, IL2, SRC, PRKAB1, ZNF569, MIR149, RAG2, CD79A, MYC, CD34, RUNX2, SUB1, JAK1, NKX2-1, BCL2,
TFRC, MAFB, ATN1, RMDN3, CKS1B, RAC1, RASGRP1, IKZF3, IL4, ZFP36L1, DLL1, PTPN11, HPRT1, CNOT3, TPD52, SEMA3F, CD6, LTB, NT5E, SMAD3, PTEN, XIAP, TERT, DTX1, HOXA@,
CREBBP, MMP9, HMGA1, CD1A, SIAH2, NXT1, MAP3K8, AFDN, NRP2, FBXW7, MMP1, CD46, MTOR, BMI1, MAPK8, DNM2, IGH, IGHJ2, RBPJ, CD3E, CD99, MIR20A, DUSP1, CASP3, SKP2,
ABCG2, SPP1, DDX3X, TP53, COX8A, TALDO1, WT1, SMC4, CALM2, GPER1, MIR223, SAI1, WIF1, LRSAM1, IL15, HMGA2, PIK3CG, PEDS1, AKT1, DEK, MSX1, ECT2L, FCGRT, TRG, MIR485,
MALT1, TNFSF10, NUP155, CCR9, MIR21, SNAP91, NHLH1, ABCA2, LEF1, BCL2L1, DIABLO, MYB-AS1, COL4A5, PMEL, BRD4, PLEKHG2, VAV1, AVEN, SOS1, MIR193B, MEF2C, TMEM132D, BBC3, STIL, CDK4,
MIR19B1, MSLN, MSX2, PEDS1-UBE2V1, PRKAA1, MBD2, NAP1L1, EIF4A2, CCR7, ZFP36L2, TRA, RPL5, CD53, UBR1, FANCD2, HDAC4, NANOG, CXCR4, BRCA2, KIT, ARHGEF7, BCR, ETV5, ASPG, KMT2A,
TYK2, IL1A, NKX2-5, CDKN1A, BAX, SALL2, CDKN2C, ABL1, CCDC28A, BCL11B, PIK3CD, MPO, NT5C2, PDIK1L, CTCF, ZFP36, CCND1, TARP, RPL10, PDGFRB, SULT1E1, NUP98, S100A4, RTEL1, TCF3,
PDCD4, IGHM, IFNG, ALDH1A2, CDK2, FUT1, PHF6, CXCL12, MPST, STAT1, BAALC, TCOF1, IGFBP7, CCND2, HLA-C, PLK1, CSF2, MIR142, GATA1, PRKCQ, ALL1, IL9, CA12, CCL25, FGFR1,
TRDD3, TCF7, LMO1, MYB, MIR451A, ABCB1, TAL2, CALM1, CKS2, MECOM, PDLIM5, MLRL, HENMT1, DNER, NEUROD1, THAP1, BCL10, SYBU, ABCA3, KLF4, SMARCA4, HRAS, CD22, CRYZ, FOXO3,
EIF4A1, PRKAA2, IRS4, CILK1, TRD, IARS1, PIM1, RPS6KA3, JAG1, MIR29A, FGFR4, MTTP, DNMT3A, ZNF763, NOTCH3, RREB1, TCL1A, ZNF436, CDKN1B, CALM3, CDR3, CCAR1, RAP1GDS1, HOXA11, CCNC,
CXCL8, PTPA, TAM, APRT, CDKN2B, OPN1SW, TAL1, NR3C1, FOXM1, JAK3, PARP1, ETS1, TLX1, HNF1A, INPP5D, UCN, MAP3K10, MIR196B, NFKB1, RASSF1, STAT5A, MME, TCHP, FANCB, PIK3CB,
DHFR, ETV6, TBC1D9, ZBTB16, GATD3B, TAF1, BCL6

Set: Precursor T-Cell Lymphoblastic Leukemia-Lymphoma
